Organism: Drosophila melanogaster
Source: FlyEnrichr library GO Biological Process GeneRIF
Set type: genes linked to the term through PubMed papers that mention both

Genes (10):
- asl (asterless)
- SAK (Sak kinase)
- ctp (cut up)
- slmb (supernumerary limbs)
- polo (polo)
- Cdk1 (Cyclin-dependent kinase 1)
- Ote (Otefin)
- ana2 (anastral spindle 2)
- Sas-4 (Spindle assembly abnormal 4)
- Sas-6 (Spindle assembly abnormal 6)

Gene set: centrosome duplication (GO:0051298)
